GO term: acyltransferase activity
Species: Homo sapiens
Database: Gene Ontology annotations
Description: Catalysis of the transfer of an acyl group from one compound (donor) to another (acceptor).
Identifier: GO:0016746
Synonyms: transferase activity, transferring acyl groups
Parent terms: is a transferase activity
Child terms with annotated genes: acyltransferase activity, transferring groups other than amino-acyl groups (232); aminoacyltransferase activity (513); acyltransferase activity, acyl groups converted into alkyl on transfer (5); amino acid acyltransferase activity (16)
Aspect: molecular function
Further genes annotated only to more specific terms: 696
Evidence codes: IBA biological aspect of ancestor; IDA direct assay; IEA electronic annotation; IMP mutant phenotype; TAS traceable author statement

Genes annotated directly (14):
- AGPAT5 (1-acylglycerol-3-phosphate O-acyltransferase 5): enables, IEA; IBA
- CPT2 (carnitine palmitoyltransferase 2): enables, IDA PMID:20538056; IEA
- DGAT1 (diacylglycerol O-acyltransferase 1): enables, TAS PMID:9756920
- DLST (dihydrolipoamide S-succinyltransferase): enables, IMP PMID:30929736; IEA
- EP300 (EP300 lysine acetyltransferase): enables, IDA PMID:17403783
- GLYAT (glycine-N-acyltransferase): enables, TAS PMID:9202629
- HGSNAT (heparan-alpha-glucosaminide N-acetyltransferase): enables, IDA PMID:19823584; IDA PMID:20650889
- LCLAT1 (lysocardiolipin acyltransferase 1): enables, IEA; IBA
- LPGAT1 (lysophosphatidylglycerol acyltransferase 1): enables, IEA; IBA
- LRAT (lecithin retinol acyltransferase): enables, TAS PMID:9920938
- MBOAT1 (membrane bound glycerophospholipid O-acyltransferase 1): enables, IBA
- MBOAT2 (membrane bound glycerophospholipid O-acyltransferase 2): enables, IBA
- SOAT2 (sterol O-acyltransferase 2): enables, TAS PMID:9756920
- TGM3 (transglutaminase 3): enables, TAS PMID:15193648

Genes annotated directly: enables, IEA (34):
- ACAA1 (acetyl-CoA acyltransferase 1)
- ACAA2 (acetyl-CoA acyltransferase 2)
- ACAT1 (acetyl-CoA acetyltransferase 1)
- ACAT2 (acetyl-CoA acetyltransferase 2)
- AGPAT1 (1-acylglycerol-3-phosphate O-acyltransferase 1)
- AGPAT2 (1-acylglycerol-3-phosphate O-acyltransferase 2)
- AGPAT3 (1-acylglycerol-3-phosphate O-acyltransferase 3)
- AGPAT4 (1-acylglycerol-3-phosphate O-acyltransferase 4)
- CHAT (choline O-acetyltransferase)
- CPT1A (carnitine palmitoyltransferase 1A)
- CPT1B (carnitine palmitoyltransferase 1B)
- CPT1C (carnitine palmitoyltransferase 1C)
- CRAT (carnitine O-acetyltransferase)
- CROT (carnitine O-octanoyltransferase)
- DBT (dihydrolipoamide branched chain transacylase E2)
- DLAT (dihydrolipoamide S-acetyltransferase)
- FASN (fatty acid synthase)
- GNPAT (glyceronephosphate O-acyltransferase)
- GPAM (glycerol-3-phosphate acyltransferase, mitochondrial)
- GPAT2 (glycerol-3-phosphate acyltransferase 2, mitochondrial)
- GPAT3 (glycerol-3-phosphate acyltransferase 3)
- GPAT4 (glycerol-3-phosphate acyltransferase 4)
- HADHB (hydroxyacyl-CoA dehydrogenase trifunctional multienzyme complex subunit beta)
- HMGCS1 (3-hydroxy-3-methylglutaryl-CoA synthase 1)
- HMGCS2 (3-hydroxy-3-methylglutaryl-CoA synthase 2)
- LPCAT1 (lysophosphatidylcholine acyltransferase 1)
- LPCAT2 (lysophosphatidylcholine acyltransferase 2)
- LPCAT4 (lysophosphatidylcholine acyltransferase 4)
- OXSM (3-oxoacyl-ACP synthase, mitochondrial)
- PDHX (pyruvate dehydrogenase complex component X)
- PIGW (phosphatidylinositol glycan anchor biosynthesis class W)
- SCP2 (sterol carrier protein 2)
- TAFAZZIN (tafazzin, phospholipid-lysophospholipid transacylase)
- TMEM68 (transmembrane protein 68)

Genes annotated directly: enables, TAS (4):
- BAAT (bile acid-CoA:amino acid N-acyltransferase)
- PLAAT4 (phospholipase A and acyltransferase 4)
- PLAAT3 (phospholipase A and acyltransferase 3)
- PLAAT2 (phospholipase A and acyltransferase 2)
